extraembryonic visceral endoderm
Mus musculus, Alliance of Genome Resources curated wild-type expression

Identifier: EMAPA:16058
Parent terms: part of extraembryonic endoderm
Child terms with annotated genes: extraembryonic posterior visceral endoderm (2)
Aspect: anatomical structure

Genes expressed here (155):
- Acvr1: (TS12, immunohistochemistry) PMID:10704880; (TS11, immunohistochemistry) PMID:10704880; 1 more
- Acvr1b: (TS09, RNA in situ) PMID:9512518
- Afp: (TS12, RNA in situ) PMID:11973269; (TS11, immunohistochemistry) PMID:9502734; 5 more
- Ahctf1: (TS07, RNA in situ) PMID:15507119; (TS09, RNA in situ) PMID:15507119
- AL023051: (TS11, RNA in situ) PMID:14613977
- Aldh1a2: (TS11, RT-PCR) PMID:15175265
- Amn (amnionless): (TS08, immunohistochemistry) PMID:11279523; (TS07, immunohistochemistry) PMID:11279523; 5 more
- Amot: (TS10, RNA in situ) PMID:17576135; (TS11, RNA in situ) PMID:17576135
- Apoe: (TS11, RNA in situ) PMID:7671812
- Arf4: (TS11, knock-in reporter) PMID:24586199
- Arhgef16: (TS11, RNA in situ) PMID:14613977
- Atp6v0a1: (TS09, immunohistochemistry) PMID:35948619
- Atp6v0a2: (TS09, immunohistochemistry) PMID:35948619
- Atp6v0a4: (TS09, immunohistochemistry) PMID:35948619
- Becn1: (TS09, immunohistochemistry) PMID:14657337
- Bmp2: (TS07, RNA in situ) PMID:9876182; (TS11, RNA in situ) PMID:7605753
- Bmp7: (TS11, RNA in situ) PMID:7605753
- Cd38: (TS12, immunohistochemistry) PMID:17328885
- Cdh1: (TS08, immunohistochemistry) PMID:16086310; (TS11, immunohistochemistry) PMID:23824574; 2 more
- Cdh3: (TS09, immunohistochemistry) PMID:3539943
- Cdx1: (TS11, immunohistochemistry) PMID:7900985
- Ceacam1: (TS12, immunohistochemistry) PMID:17328885
- Cer1: (TS11, RNA in situ) PMID:9431803; (TS10, RNA in situ) PMID:9431803; 4 more
- Cited1 (Cbp/p300-interacting transactivator with Glu/Asp-rich carboxy-terminal domain 1): (TS10, RNA in situ) PMID:9533950; (TS11, RNA in situ) PMID:9533950
- Cnbp: (TS07, RNA in situ) PMID:12706888
- Creb3l3: (TS12, RNA in situ) PMID:18704925
- Cstb: (TS09, RNA in situ) PMID:11114168
- Cthrc1 (collagen triple helix repeat containing 1): (TS09, immunohistochemistry) PMID:16678498
- Ctnnb1: (TS08, immunohistochemistry) PMID:15366019; (TS07, immunohistochemistry) PMID:23824574; 1 more
- Ctsz: (TS07, RNA in situ) PMID:17302988; (TS09, RNA in situ) PMID:17302988
- Cubn (cubilin): (TS10, immunohistochemistry) PMID:19177150; (TS08, immunohistochemistry) PMID:14983511; 5 more
- Cyp26a1: (TS11, RNA in situ) PMID:10354487
- Dab2: (TS07, immunohistochemistry) PMID:18816845; (TS08, immunohistochemistry) PMID:17339320; 7 more
- Dkk1: (TS09, RNA in situ) PMID:11171400; (TS10, RNA in situ) PMID:15880404; 1 more
- Dmbt1: (TS09, knock-in reporter) PMID:15452149; (TS11, knock-in reporter) PMID:15452149
- Dpp4: (TS12, immunohistochemistry) PMID:17328885
- Dppa3: (TS11, immunohistochemistry) PMID:22019303; (TS12, immunohistochemistry) PMID:22019303
- Dsp: (TS08, immunohistochemistry) PMID:16086310; (TS11, RNA in situ) PMID:17576135
- Eda: (TS08, RNA in situ) PMID:10534613; (TS10, RNA in situ) PMID:10534613; 1 more
- Eem1: (TS10, immunohistochemistry) PMID:10822273; (TS08, immunohistochemistry) PMID:10822273
- Emb: (TS09, RNA in situ) PMID:14613977; (TS11, RNA in situ) PMID:14613977; 2 more
- Emilin1: (TS11, RNA in situ) PMID:12475644
- Emilin2: (TS12, RNA in situ) PMID:14996434
- Eomes: (TS09, immunohistochemistry) PMID:21763783; (TS09, immunohistochemistry) PMID:18067887; 1 more
- Epor: (TS10, immunohistochemistry); (TS08, immunohistochemistry)
- Evx1 (even-skipped homeobox 1): (TS07, RNA in situ) PMID:7958869; (TS08, RNA in situ) PMID:12514105; 2 more
- Ext1: (TS11, RNA in situ) PMID:10926768; (TS09, RNA in situ) PMID:10926768
- Ezh2 (enhancer of zeste 2 polycomb repressive complex 2 subunit): (TS11, immunohistochemistry) PMID:21630475
- Fgf5: (TS09, RNA in situ) PMID:1794310; (TS11, RNA in situ) PMID:8026341; 2 more
- Fgf8: (TS08, RNA in situ) PMID:7768185
- Foxa1: (TS11, RNA in situ) PMID:7768172
- Foxa2: (TS09, immunohistochemistry) PMID:9226455; (TS10, RNA in situ) PMID:10079226; 3 more
- Fut4: (TS11, immunohistochemistry) PMID:6113181; (TS09, immunohistochemistry) PMID:6113181; 1 more
- Gata4: (TS07, immunohistochemistry) PMID:18816845; (TS10, immunohistochemistry) PMID:18816845; 10 more
- Gata6: (TS07, immunohistochemistry) PMID:18816845; (TS09, RNA in situ) PMID:10779506
- Gja1: (TS07, immunohistochemistry) PMID:1315676
- Gpr137b: (TS09, RNA in situ) PMID:14623818
- Gsc: (TS10, RNA in situ) PMID:7768172; (TS09, RNA in situ) PMID:11532921; 4 more
- H19 (H19, imprinted maternally expressed transcript): (TS11, RNA in situ) PMID:8026341; (TS11, RNA in situ) PMID:10926768
- Hhex (hematopoietically expressed homeobox): (TS07, RNA in situ) PMID:9389666; (TS11, RNA in situ) PMID:9599004; 4 more
- Hnf1b: (TS11, RT-PCR) PMID:15175265; (TS07, knock-in reporter) PMID:10518496; 3 more
- Hnf4a: (TS12, RNA in situ) PMID:8052626; (TS08, RNA in situ) PMID:9876182; 6 more
- Hnrnpl: (TS09, immunohistochemistry) PMID:37148985; (TS08, immunohistochemistry) PMID:37148985; 1 more
- Huwe1: (TS11, RNA in situ) PMID:23362347; (TS10, RNA in situ) PMID:23362347
- Id1 (inhibitor of DNA binding 1, HLH protein): (TS07, RNA in situ) PMID:8989524; (TS09, RNA in situ) PMID:8989524
- Ifitm3: (TS09, immunohistochemistry) PMID:23639725; (TS12, immunohistochemistry) PMID:23639725
- Igf2: (TS10, RNA in situ) PMID:1964408
- Igf2r: (TS09, knock-in reporter) PMID:9076684
- Ihh: (TS12, RNA in situ) PMID:10842064; (TS09, immunohistochemistry) PMID:10926768; 1 more
- Il17rd: (TS09, RNA in situ) PMID:11960706
- Jade1: (TS09, knock-in reporter) PMID:14612400; (TS11, knock-in reporter) PMID:14612400
- Kazn: (TS08, immunohistochemistry) PMID:16086310; (TS08, RT-PCR) PMID:16086310; 1 more
- Kif4: (TS10, RNA in situ) PMID:23362347; (TS11, RNA in situ) PMID:23362347
- Krt8 (keratin 8): (TS09, immunohistochemistry) PMID:9512518
- Lama1 (laminin, alpha 1): (TS11, immunohistochemistry) PMID:21069829
- Lamp1: (TS10, immunohistochemistry) PMID:19177150
- Lamp2: (TS09, immunohistochemistry) PMID:35948619
- Lamtor1: (TS09, immunohistochemistry) PMID:19177150
- Lefty1 (left right determination factor 1): (TS09, RNA in situ) PMID:12091315
- Lhx1: (TS09, RNA in situ) PMID:12915318; (TS09, RNA in situ) PMID:12091315; 4 more
- Lrp2: (TS12, immunohistochemistry) PMID:14983511; (TS10, immunohistochemistry) PMID:19177150; 3 more
- Macf1: (TS09, immunohistochemistry) PMID:14636561
- Magea10: (TS10, RT-PCR)
- Magea2: (TS10, RT-PCR)
- Magea4: (TS10, RT-PCR)
- Magea6: (TS10, RT-PCR)
- Magea8: (TS10, RT-PCR)
- Mageb1: (TS10, RT-PCR)
- Mageb16: (TS10, RT-PCR)
- Mageb18: (TS10, RT-PCR)
- Mageb3: (TS10, RT-PCR)
- Mageb4: (TS10, RT-PCR)
- Mageb5: (TS10, RT-PCR)
- Maged1: (TS10, RT-PCR)
- Maged2: (TS10, RT-PCR)
- Magee1: (TS10, RT-PCR)
- Magee2: (TS10, RT-PCR)
- Mageh1: (TS10, RT-PCR)
- Magel2: (TS10, RT-PCR)
- Meg3: (TS08, RNA in situ) PMID:9626496
- Minpp1: (TS12, RNA in situ) PMID:10938126; (TS11, RNA in situ) PMID:10938126
- Mixl1: (TS09, RNA in situ) PMID:11084649; (TS07, RNA in situ) PMID:10495285; 5 more
- Mmrn2: (TS11, RNA in situ) PMID:14996434
- Mpg: (TS09, RT-PCR) PMID:7589805
- Msx1: (TS12, RNA in situ) PMID:27435625
- Msx2: (TS12, RNA in situ) PMID:27435625
- Nodal: (TS10, RNA in situ) PMID:7768172; (TS08, knock-in reporter) PMID:9056778; 2 more
- Otx2: (TS11, immunohistochemistry) PMID:11532921; (TS10, RNA in situ) PMID:11311163; 13 more
- Pdgfa: (TS11, RNA in situ) PMID:1451656
- Pdgfra: (TS11, RNA in situ) PMID:1451656; (TS11, knock-in reporter) PMID:20826533; 7 more
- Peg10: (TS09, RNA in situ) PMID:17302988; (TS07, RNA in situ) PMID:17302988
- Pofut2: (TS09, knock-in reporter) PMID:20637190
- Pou5f1: (TS12, immunohistochemistry) PMID:18213575
- Prdm1: (TS08, RNA in situ) PMID:15937476; (TS10, RNA in situ) PMID:15937476; 1 more
- Pth1r: (TS07, immunohistochemistry) PMID:10330492; (TS11, RNA in situ) PMID:7524627; 4 more
- Ptprs: (TS09, RNA in situ) PMID:14613977; (TS11, RNA in situ) PMID:14613977; 1 more
- Reep6: (TS11, RNA in situ) PMID:17576135; (TS10, RNA in situ) PMID:17576135
- Rhbdf1: (TS09, RT-PCR) PMID:7589805
- Rhox5: (TS10, immunohistochemistry) PMID:7958444; (TS11, immunohistochemistry) PMID:7958444; 4 more
- Ric8a: (TS10, immunohistochemistry) PMID:21069829; (TS11, immunohistochemistry) PMID:21069829
- Runx1 (runt related transcription factor 1): (TS09, knock-in reporter) PMID:17377529
- Rybp: (TS09, immunohistochemistry) PMID:16055728; (TS08, immunohistochemistry) PMID:16055728
- Sall4: (TS07, knock-in reporter) PMID:18781635
- Sfrp1: (TS10, RNA in situ) PMID:15880404; (TS08, RNA in situ) PMID:15880404
- Sfrp5: (TS10, RNA in situ) PMID:15880404; (TS08, RNA in situ) PMID:15880404
- Sgk1: (TS09, RNA in situ) PMID:14613977; (TS10, RNA in situ) PMID:14613977; 1 more
- Slc2a3: (TS11, RNA in situ) PMID:14613977
- Slc39a4 (solute carrier family 39 (zinc transporter), member 4): (TS11, knock-in reporter) PMID:17483098
- Slc39a5: (TS08, RNA in situ) PMID:14613977; (TS11, RNA in situ) PMID:14613977; 1 more
- Slc39a8: (TS11, RNA in situ) PMID:17576135; (TS10, RNA in situ) PMID:17576135; 1 more
- Slc40a1: (TS10, immunohistochemistry) PMID:16054062
- Smad1: (TS11, RNA in situ) PMID:11566864; (TS09, RNA in situ) PMID:11566864
- Smad2: (TS08, immunohistochemistry) PMID:21145499; (TS09, immunohistochemistry) PMID:12799085; 1 more
- Smad3: (TS08, immunohistochemistry) PMID:21145499
- Smad4: (TS09, RNA in situ) PMID:9420335
- Smad9: (TS11, knock-in reporter) PMID:16765933; (TS08, knock-in reporter) PMID:16765933; 1 more
- Sox17: (TS12, RNA in situ) PMID:11973269; (TS11, immunohistochemistry) PMID:17328885; 11 more
- Sox7: (TS11, RNA in situ) PMID:11973269
- Spry2: (TS09, RNA in situ) PMID:11960706
- Stra6: (TS09, RNA in situ) PMID:9203140; (TS11, RNA in situ) PMID:9203140
- T: (TS09, immunohistochemistry) PMID:16545989; (TS10, RNA in situ) PMID:10851139; 2 more
- T8219b01: (TS11, RNA in situ) PMID:14613977
- Tcirg1: (TS09, immunohistochemistry) PMID:35948619
- Tes (testin LIM domain protein): (TS09, knock-in reporter) PMID:17937400; (TS11, knock-in reporter) PMID:17937400; 1 more
- Tgm2: (TS11, RNA in situ) PMID:22008794
- Tmed2: (TS09, RNA in situ) PMID:20178780; (TS07, RNA in situ) PMID:20178780
- Tmprss2: (TS10, RNA in situ) PMID:17576135
- Tsc22d1: (TS09, RNA in situ) PMID:10473130; (TS09, RT-PCR) PMID:10473130
- Ttr: (TS09, RNA in situ) PMID:11412024
- Vav1: (TS11, immunohistochemistry) PMID:7828581
- Vegfa: (TS11, knock-in reporter) PMID:10433823; (TS12, knock-in reporter) PMID:10433823; 1 more
- Wnt2b: (TS09, RNA in situ) PMID:15880404; (TS08, RNA in situ) PMID:15880404
- Wnt3: (TS09, RNA in situ) PMID:12091315
- Xist (inactive X specific transcripts): (TS10, RNA in situ) PMID:23362347
- Yap1: (TS08, immunohistochemistry) PMID:21145499
